# MRPL23-AS0

Organism: Homo sapiens
Source: LncTarD

Positively regulated targets (1):
- EZH2 (enhancer of zeste 2 polycomb repressive complex 2 subunit): Salivary gland adenoid cystic carcinoma, enhancer, epithelial to mesenchymal transition(+); PMID 32098781
